TG(20:1(11Z)/18:3(6Z,9Z,12Z)/24:1(15Z))
Homo sapiens, Harmonizome dataset HMDB Metabolites of Enzymes

Link: http://www.hmdb.ca/metabolites/HMDB50607
Set type: metabolite
Association: protein-metabolite associations by manual literature curation
Measurement: association by literature curation

Genes (34):
CPT1A, APOA1, CETP, MOGAT3, MOGAT1, P4HB, LIPC, LIPF, PNPLA4, APOB, LIPG, DGAT1, APOE, PNLIPRP2, DGAT2, APOA5, LIPA, CPT2, PNPLA3, LPL, APOC3, CES1, PLB1, MTTP, PNLIPRP1,
SLC27A1, PNLIP, MOGAT2, LIPE, CEL, APOA4, CD36, MGLL, CPT1B
